# metanephric cap mesenchymal cell proliferation involved in metanephros development

Organism: Sus scrofa
Source: Gene Ontology annotations
Aspect: biological process
Evidence codes: IEA electronic annotation

The multiplication or reproduction of metanephric cap mesenchymal cells, resulting in the expansion of the cell population. A metanephric cap mesenchymal cell is a mesenchymal cell that has condensed with other mesenchymal cells surrounding the ureteric bud tip.

Genes annotated directly (1):
- OSR1 (odd-skipped related transcription factor 1): involved in, IEA

Identifier: GO:0090094
Parent terms: is a mesenchymal cell proliferation; is a cell proliferation involved in metanephros development; part of metanephric cap morphogenesis
